CID755673
Homo sapiens, Probes & Drugs

Targets (12):
- CDK7 (cyclin dependent kinase 7): biochemical pActivity 4.82
- HTT (huntingtin): biochemical pActivity 4.65
- ALDH1A1 (aldehyde dehydrogenase 1 family member A1): biochemical pActivity 5.05
- LMNA (lamin A/C): biochemical pActivity 5.25
- PRKD1 (protein kinase D1): biochemical pActivity 6.74; cellular pActivity 4.93
- RORC (RAR related orphan receptor C): biochemical pActivity 5.4
- CDK5R1 (cyclin dependent kinase 5 regulatory subunit 1): biochemical pActivity 4.97
- PRKD3 (protein kinase D3): biochemical pActivity 6.64
- DYRK1A (dual specificity tyrosine phosphorylation regulated kinase 1A): biochemical pActivity 7.06
- PLK1 (polo like kinase 1): biochemical pActivity 4.69
- CDK5 (cyclin dependent kinase 5): biochemical pActivity 4.97
- PRKD2 (protein kinase D2): biochemical pActivity 6.55
